TG(18:0/16:0/18:1(11Z))[iso6]
Homo sapiens, Harmonizome dataset HMDB Metabolites of Enzymes

Link: http://www.hmdb.ca/metabolites/HMDB10431
Set type: metabolite
Association: protein-metabolite associations by manual literature curation
Measurement: association by literature curation

Genes (26):
APOC2 CEL CES1 DGAT1 DGAT2 GPAT3 LIPC LIPE LIPF LIPG LPL MGLL MOGAT1 MOGAT2 MOGAT3 MTTP P4HB PLB1 PLIN4 PNLIP PNLIPRP1 PNLIPRP2 PNLIPRP3 PNPLA2 PNPLA3
PNPLA4
